protein-glutamate methylesterase activity
Escherichia coli K-12, Gene Ontology annotations

Catalysis of the reaction: protein L-glutamate O(5)-methyl ester + H2O = protein L-glutamate + methanol.

Identifier: GO:0008984
Parent terms: is a protein methylesterase activity
Aspect: molecular function
Evidence codes: EXP inferred from experiment; IBA biological aspect of ancestor; IDA direct assay; IEA electronic annotation; IMP mutant phenotype

Genes annotated directly (1):
- cheB (protein-glutamate methylesterase/protein glutamine deamidase): enables, IDA PMID:15916610; EXP PMID:2188960; IMP PMID:358191; EXP PMID:392505; 2 more
